Organism: Aspergillus nidulans FGSC A4
Source: Gene Ontology annotations
Aspect: biological process
Evidence codes: IEA electronic annotation

Genes annotated directly (1):
- psrA: involved in, IEA

Further genes annotated to more specific terms (4):
- ace1 (protein sltA)
- ANIA_01545 (protein phosphatase 2A regulatory subunit CDC55)
- atp9
- gldB (D-arabinose 1-dehydrogenase (NAD(P)(+)) gldB)

GO term: response to salt stress
Any process that results in a change in state or activity of a cell or an organism (in terms of movement, secretion, enzyme production, gene expression, etc.) as a result of a stimulus indicating an increase or decrease in the concentration of salt (particularly but not exclusively sodium and chloride ions) in the environment.
Identifier: GO:0009651
Synonyms: response to ionic osmotic stress; salinity response
Parent terms: is a response to osmotic stress
Child terms with annotated genes: hyperosmotic salinity response (1); cellular response to salt stress (4)
